Organism: Escherichia coli K-12 MG1655
Source: iModulonDB, dataset precise815
Method: independent component analysis of an RNA expression compendium
Expression variance explained: 0.05%

Member genes:
- ytiD (b4721): protein YtiD

iModulon: SG_ytiD iModulon
Category: Unknown
